ZNF740 (zinc finger protein 740)
Homo sapiens, DoRothEA

Confidence scale: A (highest, curated) to E (lowest, predicted from motifs or co-expression)

Confidence C, positive mode of regulation (38):
MEPCE, PRR12, CUX1, VAPB, PPFIA3, MBD6, PRAME, PDGFA, KDM2B, SETD1B, HNRNPL, RHOF, LARP1, PPP2R1A, CASZ1, ANKRD11, MECP2, BRD2, MAP1A, FBXL19, ZFP91, DNMT1, PCBP4, HMGA1, NFIA,
CREBBP, JUP, WNK1, FOXP1, ZNF687, TAOK1, ZBTB7A, NOL4L, CIRBP, ZNF385A, ADNP, ZNF512B, HMX3
